Organism: Homo sapiens
Source: Enrichr library PheWeb 2019
Set type: genes mapped to variants associated with a trait
Resource: http://pheweb.sph.umich.edu/

Genes (36):
AC016251.1, AGPAT4, BASP1, BRWD3, CDKL4, CFAP91, CHAMP1, COX18, EPDR1, FAM20C, FHIT, GPR141, GRHPR, KLHL23, LGR5, LINC02902, LRPAP1, NALCN, PIGX, PTH2R, PZP, RAPGEF5, SIK1, SLC35F3, SLC52A1,
SOS1, TCF7L2, TENM2, TENT5D, TRAPPC9, UNC13C, UNC5C, VNN2, WDR70, ZFC3H1, ZNF608

Set: Abnormal findings on mammogram or breast exam
